Organism: Drosophila melanogaster
Source: FlyEnrichr library GO Biological Process 2018
Set type: genes annotated to a Gene Ontology biological process

Genes (35):
Abp1 Ank2 Arfip Arp2 Arp3 cac caz cpb dlg1 gbb Mad Med mnb nmo Octbeta2R Pak Pi3K92E Rheb RhoGAP68F RhoGAP92B rictor sax Sdc Sec8 simj
Sin1 Snx16 spas stau Synd tkv mTor trio Trpml wit

Gene set: positive regulation of synaptic growth at neuromuscular junction (GO:0045887)
